FAM200B (zinc finger BED-type containing 11)
Homo sapiens, ChEA3 tissue library, pancreas

Content: genes co-expressed with the factor in samples of this tissue

Co-expressed genes (300):
CMC1, ACYP2, NDUFB6, FMC1, COA5, SMDT1, NBDY, SPCS1, RBX1, SERF1A, PIN4, UQCC2, DMAC1, RP11-195F19.5, PIGP, SMIM26, HMGN3, RNF7, ANAPC11, ZSWIM7, CHCHD5, UQCR10, DEMA1, FDX2, FAM229B,
POLR2J, ZNF706, RP11-49K24.6, MRPL53, TRAPPC2B, NDUFA2, RSPH9, MRPS33, NFU1, SMIM19, RWDD1, LENG1, DDTL, SMIM11, ATG10, SEC61B, MRPL34, ZNG1B, TOMM7, OCIAD2, DYNLT2B, HIGD2A, SMIM20, TIMM13, CHCHD7,
CTC-260F20.3, NDUFAF3, DCTN3, DGCR6, UQCR11, TCEAL1, IDNK, COX5B, COX6C, MPLKIP, CEP15, MRPL54, NDUFB2, ZNF576, PEX39, NDUFB4, MICOS13, C19orf73, PTRHD1, DCTN6, COA3, ARMCX7P, SPDYA, LSM8, COX7A2,
RPL17-C18orf32, BOLA3, KGD4, TMA7, TMEM14A, COMMD1, DNAJC19, LYRM9, TTC32, ATP5PF, PTS, CUTA, RP11-864N7.2, PLGRKT, SPACA9, MRPS18C, LAMTOR4, MCEE, FSCN3, COX17, LSM1, POLR2F, ALKBH7, ATP5F1AP2, PSENEN,
TMEM60, WDR83OS, ATOX1, RP11-558O12.1, CNBD2, RPP21, ZNF90, CCDC152, MTCP1, TSTD3P, CTD-2550O8.5, NDUFA7, SURF2, SLC25A4, CISD3, SS18L2, LRRC74BNL, A1BG, MRPL57, ENY2, NUPR2, COX7A2L, C18orf32, ATP5F1E, HOPX,
METTL5, RPL3P4, NMRK1, LSM7, LSM6, CYB5A, MIEN1, FAM133DP, MCMDC2, SRP19, IMMP2L, HSCB, HINT1, COX16, MORN2, NDUFB7, LRRC75A, SRI, LSM3, ZNF830, ANKRD39, RP11-385J1.3, CDC26, STMP1, TRAPPC6A,
NDUFS6, NDUFB5, MDP1, MTRES1, YBEY, KRT222, RP11-111F5.5, ATP6V1C2, CCR10, C1D, MPC1, TMEM42, METTL23, SHISAL2B, ISCA2, COPS9, GNG10, RPL32P34, TM2D1, CCDC107, NIPSNAP3A, DGUOK, ATP6V1F, FAM162A, VMA22,
TMEM18, RP1-37E16.12, CNTD1, KIF9, RP11-208P4.1, IFT20, RABAC1, SPINK2, DPY30, ANAPC10, ACOT13, LIN7B, SWSAP1, UQCRQ, GADD45GIP1, SWI5, NDUFS4, C19orf53, SURF1, CISD1, MTHFS, NUDCD2, ERLN, BLOC1S1, MRPL14,
IAH1, RPL31P59, UQCC5, HINT2, FIS1, PET100, FAM174A, SEM1, NDUFC1, SELENOM, DYNLT1, GUSBP3, MED10, PCP4, ZNF404, RP11-434D12.1, ATP6V1G1, CAMLG, CHCHD1, NDUFC2, NDUFAF2, HSD17B14, ABHD14A, SMIM29, COX6B1,
RP11-193E15.4, MRPS21, RP11-10D7.5, FTLP4, NKAPL, ETFRF1, COMMD6, RP11-758I14.3, MTX2, MICOS10, MRPL22, RP11-346C16.1, SAP18, HPF1, NDUFA12, SELENOK, COX14, DDT, MTLN, CIMIP6, TMEM17, TMEM242, UXT, PIGBOS1, LIPT1,
HDDC2, SCGB2A1, TIMM8B, CIMIP2A, NDUFB11, LSMEM2, AC018892.9, SPAG16, DAPL1, GNG7, ATRAID, NDUFA11, FAM218A, LRRC69, COX7C, PHPT1, MRPL27, THOC7, DYNC2LI1, TMBIM4, IMMP1L, SRA1, RPL10AP3, LAMTOR5, ACYP1,
ABRACL, MCUB, BEX2, RNASEH2C, COMMD3, GTF2H5, MGST3, WASHC3, MRPS28, NACA4P, CCDC12, RIPPLY2, IFT43, SPRYD7, NDUFAF8, ZNG1E, RTBDN, MTHFD2L, HSPB9, ORMDL1, ZNHIT3, JAGN1, HSD11B1L, ANAPC16, RP11-452N17.1
